Organism: Homo sapiens
Source: Enrichr library MAGMA Drugs and Diseases
Set type: genes mapped to variants associated with a trait
Resource: https://github.com/nybell/drugsets/tree/main/DATA/GENESETS

Genes (21):
- TUBA3E (tubulin alpha 3e)
- TUBB (tubulin beta class I)
- TUBA4A (tubulin alpha 4a)
- ERBB2 (erb-b2 receptor tyrosine kinase 2)
- TUBB3 (tubulin beta 3 class III)
- ESR1 (estrogen receptor 1)
- PGR (progesterone receptor)
- TUBA1C (tubulin alpha 1c)
- TUBB2B (tubulin beta 2B class IIb)
- TUBB8 (tubulin beta 8 class VIII)
- ESR2 (estrogen receptor 2)
- TUBB1 (tubulin beta 1 class VI)
- CYP3A4 (cytochrome P450 family 3 subfamily A member 4)
- TUBB6 (tubulin beta 6 class V)
- TUBA1A (tubulin alpha 1a)
- TUBB2A (tubulin beta 2A class IIa)
- TUBA1B (tubulin alpha 1b)
- TUB (TUB bipartite transcription factor)
- TUBA3D (tubulin alpha 3d)
- TUBB4B (tubulin beta 4B class IVb)
- KRAS (KRas proto-oncogene, GTPase)

Gene set: Ixabepilone
